Organism: Homo sapiens
Source: Enrichr library Rare Diseases AutoRIF Gene Lists
Set type: genes associated with a disease
Resource: https://amp.pharm.mssm.edu/geneshot/

Genes (103):
- TP53 (tumor protein p53)
- CCNB2 (cyclin B2)
- TNF (tumor necrosis factor)
- SF1 (splicing factor 1)
- JUND (JunD proto-oncogene, AP-1 transcription factor subunit)
- IGF2 (insulin like growth factor 2)
- VDR (vitamin D receptor)
- DAXX (death domain associated protein)
- CASP8 (caspase 8)
- CHGA (chromogranin A)
- RET (ret proto-oncogene)
- CDC73 (cell division cycle 73)
- LCT (lactase)
- TYR (tyrosinase)
- SMAD5 (SMAD family member 5)
- APC (APC regulator of Wnt signaling pathway)
- PGLS (6-phosphogluconolactonase)
- SDHD (succinate dehydrogenase complex subunit D)
- FAU (FAU ubiquitin like and ribosomal protein S30 fusion)
- CA2 (carbonic anhydrase 2)
- KIT (KIT proto-oncogene, receptor tyrosine kinase)
- CASR (calcium sensing receptor)
- CDKN1C (cyclin dependent kinase inhibitor 1C)
- MIB1 (MIB E3 ubiquitin protein ligase 1)
- ATM (ATM serine/threonine kinase)
- CGA (glycoprotein hormones, alpha polypeptide)
- GSTP1 (glutathione S-transferase pi 1)
- GCM2 (GCM transcription factor 2)
- SST (somatostatin)
- PCNA (proliferating cell nuclear antigen)
- PTH (parathyroid hormone)
- MSC (musculin)
- RUNX2 (RUNX family transcription factor 2)
- TSC2 (TSC complex subunit 2)
- PTEN (phosphatase and tensin homolog)
- SRC (SRC proto-oncogene, non-receptor tyrosine kinase)
- SPX (spexin hormone)
- NODAL (nodal growth differentiation factor)
- CTNNB1 (catenin beta 1)
- CDKN1A (cyclin dependent kinase inhibitor 1A)
- FGF2 (fibroblast growth factor 2)
- MARCO (macrophage receptor with collagenous structure)
- CASP3 (caspase 3)
- GAN (gigaxonin)
- MTOR (mechanistic target of rapamycin kinase)
- MKI67 (marker of proliferation Ki-67)
- RB1 (RB transcriptional corepressor 1)
- NF1 (neurofibromin 1)
- PYGM (glycogen phosphorylase, muscle associated)
- CAPN1 (calpain 1)
- RPA2 (replication protein A2)
- PGD (phosphogluconate dehydrogenase)
- GFAP (glial fibrillary acidic protein)
- ABO (ABO, alpha 1-3-N-acetylgalactosaminyltransferase and alpha 1-3-galactosyltransferase)
- SMAD3 (SMAD family member 3)
- SMAD4 (SMAD family member 4)
- POLE (DNA polymerase epsilon, catalytic subunit)
- SMS (spermine synthase)
- PTHLH (parathyroid hormone like hormone)
- CCND1 (cyclin D1)
- SMAD1 (SMAD family member 1)
- HOXA9 (homeobox A9)
- SDHB (succinate dehydrogenase complex iron sulfur subunit B)
- RBBP5 (RB binding protein 5, histone lysine methyltransferase complex subunit)
- INS (insulin)
- SCG2 (secretogranin II)
- PRMT5 (protein arginine methyltransferase 5)
- CDKN1B (cyclin dependent kinase inhibitor 1B)
- CDKN2C (cyclin dependent kinase inhibitor 2C)
- PTCH1 (patched 1)
- PTER (phosphotriesterase related)
- PLCB3 (phospholipase C beta 3)
- HP (haptoglobin)
- BRCA1 (BRCA1 DNA repair associated)
- STS (steroid sulfatase)
- ATRX (ATRX chromatin remodeler)
- POLK (DNA polymerase kappa)
- PRKAR1A (protein kinase cAMP-dependent type I regulatory subunit alpha)
- CDKN2B (cyclin dependent kinase inhibitor 2B)
- MED1 (mediator complex subunit 1)
- MIP (major intrinsic protein of lens fiber)
- GNAS (GNAS complex locus)
- CDK4 (cyclin dependent kinase 4)
- CEACAM5 (CEA cell adhesion molecule 5)
- CDKN2A (cyclin dependent kinase inhibitor 2A)
- PRL (prolactin)
- DLK1 (delta like non-canonical Notch ligand 1)
- BMP2 (bone morphogenetic protein 2)
- IGF1 (insulin like growth factor 1)
- ACCS (1-aminocyclopropane-1-carboxylate synthase homolog (inactive))
- MYC (MYC proto-oncogene, bHLH transcription factor)
- PSIP1 (PC4 and SRSF1 interacting protein 1)
- POMC (proopiomelanocortin)
- GHRH (growth hormone releasing hormone)
- MEN1 (menin 1)
- VIP (vasoactive intestinal peptide)
- AIP (AHR interacting HSP90 co-chaperone)
- SDHC (succinate dehydrogenase complex subunit C)
- PPP2R5B (protein phosphatase 2 regulatory subunit B'beta)
- SUV39H1 (SUV39H1 histone lysine methyltransferase)
- VHL (von Hippel-Lindau tumor suppressor)
- SMO (smoothened, frizzled class receptor)
- DNMT1 (DNA methyltransferase 1)

Set: Multiple endocrine neoplasia type 1
